microRNA set: CASP2
Species: Homo sapiens
Database: miEAA, NPInter mature

microRNAs (27):
hsa-miR-103a-2-5p, hsa-miR-1253, hsa-miR-1264, hsa-miR-1265, hsa-miR-1271-5p, hsa-miR-1276, hsa-miR-130b-3p, hsa-miR-150-3p, hsa-miR-183-3p, hsa-miR-190a-5p, hsa-miR-190b-5p, hsa-miR-3065-3p, hsa-miR-3133, hsa-miR-373-3p, hsa-miR-4259, hsa-miR-4272, hsa-miR-455-3p, hsa-miR-495-3p, hsa-miR-498-5p, hsa-miR-508-3p, hsa-miR-548m, hsa-miR-548n, hsa-miR-570-3p, hsa-miR-616-3p, hsa-miR-642a-5p,
hsa-miR-93-3p, hsa-miR-96-3p
